ZNF440 (zinc finger protein 440)
Homo sapiens, ChEA3 tissue library, upper GI

Content: genes co-expressed with the factor in samples of this tissue

Co-expressed genes (300):
SLC25A16, AL136097.1, HINFP, CCDC200, RP11-420H19.3, C2orf92, PLCH1, FAM106A, CFAP144P1, FAM153A, RPS20P24, AC012671.2, C19orf25, RP11-241F15.10, RP11-404O13.4, PPIAL4A, POTEB3, RPS10P20, BDH1, TRAPPC3L, SPN, SPMIP4, RP11-306I1.1, AP002962.1, MMS22L,
CFAP74, TNFRSF25, FCRL1, RP3-347M6.1, PRAMEF14, BTG3P1, RPS4XP23, ARHGAP30, RP1L1, BTBD1, CERT1, FAM238B, ZNF471, ZNF791, PARP15, ZNF224, PRSS54, AP000275.65, ZKSCAN3, CRYBB3, TRIM72, PLA2G4B, CTD-2547L16.3, DDHD1, ZNF37BP,
C5AR2, FSIP2, RP11-286N22.8, TMEM212, ZSCAN18, GNRHR2, SLC35E3, LINC02898, CIITA, FAM120B, IVD, TFPI, CLN3, TMEM45A, INTU, CCDC125, IGHVII-30-43, ELF2, UNC5C, PCM1, LRRC37A7P, RPAP2, ADAMTSL3, SULT1B1, CACNA2D3,
MIPOL1, TTC7B, WSB1, CLN5, WDPCP, ASTN2, MPV17L, CCDC122, KYNU, FAM241A, CFAP54, ICE2, ATP9B, RPL18AP3, TECPR2, C16orf86, MOG, NFX1, KIAA0319L, MEIOC, C2CD3, SPTLC3, HELB, SGK3, SRD5A1,
TSLIG3C, FBXO42, SYTL2, NXPE3, CFAP251, IBA57, LRRC57, ZC3H11D, RP3-455J7.3, XRCC2, ZNF891, FTO, PROCA1, KIAA1328, ARL17A, RP11-687F6.4, L2HGDH, KIF6, DAPK2, KRTAP4-11, ITK, FRK, AC010677.5, REXO1L1P, TBC1D8B,
AICDA, GABPB2, GOLGA8G, FAM228B, SPATA6L, ZNF844, CCDC169, ANKAR, IBTK, ACOT11, FBXO15, METTL8, ZNF91, CDKL5, PLCXD1, ORC6, MORC4, BLOC1S6, KLRD1, TPH2, PCDHGB9P, PLPP2, REL, MOSPD2, RP11-371A22.1,
OPHN1, MCF2L2, SRARP, RP11-346I3.2, AC109815.2, ASB3, KCNK6, C2orf81, SOD2, ANGEL2, RP11-313J2.1, HTN1, XAF1, EID2, ADH4, ZNF333, ZNF595, KRT18P35, RPL23AP56, HYAL4, RP11-9J18.1, ZNF850, FBXO48, SZT2, KPNA5,
UEVLD, MARK2P10, CCDC144A, TOGARAM1, FOXH1, POTEC, ILDR1, ZNF587, NAV3, RP3-428A13.1, CYB5R5, AC009299.4, GABRA6, CYB561A3, SLC24A4, TBR1, NOPCHAP1, CDKAL1, OR4N2, CSPG4P12, ZNF382, ST18, PDILT, ARHGEF38, NXNL2,
ZNF490, WNT5B, SLC30A4, GYG2P1, SLC36A2, RP1-76C18.1, CES4A, SAG, TMC2, HTRA4, WTIP, LPAR3, POLR3G, RBM28, PGBD4, ADAM32, CFLAR, MAB21L3, TNFRSF9, PMS2, ACTR6, CYSLTR1, SFXN2, GOLGA8EP, ZNF713,
SYK, ZNF785, AL365202.1, APOBEC3D, SHISA9, PRR27, WFDC11, ORC4, HLA-DQA1, GBP4, ZNF441, RP3-435K13.1, ATP6V0A2, FNDC7, RPS6KA5, CFAP69, METTL2B, AP000889.1, ITPRIPL1, CTB-159G17.4, TFAP4, HNRNPA1P54, ABRAXAS1, SFI1, LAT2,
RP11-580J4.1, OR52R1, JRKL, CTD-3105H18.5, PEX26, RP11-294C11.7, SPP2, SSTR2, OR1X1P, RHD, RPS23P10, SLC35H1, MTCYBP6, CCL28, PEAK1, CYP3A5, PSMA8, RP11-570J4.2, POTEH, MRNIP, FBXL18, TCF24, RP11-432M8.6, ZNF37A, SNX9,
MNX1, KIR3DX1, TRAV9-1, RP11-402G3.6, MYO19, ZNF320, TCAF2, RPL7P45, TPRXL, ZNF841, OPRD1, FCRL2, ADIG, GJA8, ZCCHC9, TMED8, ARSG, HERPUD2, LYRM7, GPR137C, TOR1AIP2, RP11-270B14.1, C2CD2L, MORN3, ATP6V0D2
